Organism: Homo sapiens
Source: Harmonizome dataset DISEASES Curated Gene-Disease Association Evidence Scores
Set type: disease
Association: gene-disease associations by integrating evidence from manual literature curation
Measurement: association by literature curation

Genes (34):
ADA, BTK, CD19, CD3D, CD40LG, CD81, CFI, CIITA, CR2, CYBA, CYBB, ICOS, IKBKB, IL2RG, IL7R, JAK3, LRBA, MS4A1, NCF1, NCF1C, NCF2, NCF4, NFKB2, PNP, PRKCD,
PTPRC, RAG1, RAG2, RFX5, RFXANK, STAT3, TNFRSF13B, TNFRSF13C, ZAP70

Gene set: primary immunodeficiency disease
An immune system disease that results when one or more essential parts of the immune system is missing or not working properly at birth due to a genetic mutation. (Human Disease Ontology, DOID_612)
